# Acute kidney injury

Organism: Homo sapiens
Source: Human Phenotype Ontology gene annotations

Sudden loss of renal function, as manifested by decreased urine production, and a rise in serum creatinine or blood urea nitrogen concentration (azotemia).

Genes with this phenotype in their diseases (48):
- SLC22A12 (solute carrier family 22 member 12): hypouricemia, renal 1 (OMIM:220150, 2/2); Hereditary renal hypouricemia (ORPHA:94088, frequent)
- ALDOA (aldolase, fructose-bisphosphate A): Glycogen storage disease due to aldolase A deficiency (ORPHA:57, occasional)
- HNF1B (HNF1 homeobox B): HNF1B-related autosomal dominant tubulointerstitial kidney disease (ORPHA:93111, occasional)
- CFHR3 (complement factor H related 3): hemolytic uremic syndrome, atypical, susceptibility to, 1 (OMIM:235400)
- ATP2A2 (ATPase sarcoplasmic/endoplasmic reticulum Ca2+ transporting 2): Rhabdomyolysis 2 (OMIM:621236, 4/4)
- SAA1 (serum amyloid A1): AA amyloidosis (ORPHA:85445, occasional)
- HELLPAR (HELLP associated long non-coding RNA): HELLP syndrome (ORPHA:244242, very rare)
- DGKE (diacylglycerol kinase epsilon): immunoglobulin-mediated membranoproliferative glomerulonephritis (OMIM:615008)
- APRT (adenine phosphoribosyltransferase): Adenine phosphoribosyltransferase deficiency (ORPHA:976, frequent)
- CCND1 (cyclin D1): Multiple myeloma (ORPHA:29073, frequent)
- DZIP1L (DAZ interacting zinc finger protein 1 like): Autosomal recessive polycystic kidney disease (ORPHA:731, occasional)
- CFB (complement factor B): atypical hemolytic-uremic syndrome with B factor anomaly (OMIM:612924)
- MMACHC (metabolism of cobalamin associated C): methylmalonic aciduria and homocystinuria type cblC (OMIM:277400, 1/3)
- BSND (barttin CLCNK type accessory subunit beta): Bartter syndrome type 4 (ORPHA:89938, occasional)
- RYR1 (ryanodine receptor 1): Exercise-induced malignant hyperthermia (ORPHA:466650, very rare); Malignant hyperthermia of anesthesia (ORPHA:423, occasional)
- SEL1L (SEL1L adaptor subunit of SYVN1 ubiquitin ligase): neurodevelopmental disorder with hypotonia, poor growth, dysmorphic facies, and agammaglobulinemia (OMIM:621068, 1/4)
- EBF3 (EBF transcription factor 3): Distal deletion 10q syndrome (ORPHA:96148, very rare)
- CFH (complement factor H): HELLP syndrome (ORPHA:244242, very rare); hemolytic uremic syndrome, atypical, susceptibility to, 1 (OMIM:235400)
- STOX1 (storkhead box 1): Preeclampsia (ORPHA:275555, very rare)
- SLC26A1 (solute carrier family 26 member 1): nephrolithiasis susceptibility caused by SLC26A1 (OMIM:167030, 1/1)
- AMOTL1 (angiomotin like 1): craniofaciocardiohepatic syndrome (OMIM:621192, 1/1)
- PKHD1 (PKHD1 ciliary IPT domain containing fibrocystin/polyductin): Autosomal recessive polycystic kidney disease (ORPHA:731, occasional)
- PYGM (glycogen phosphorylase, muscle associated): Glycogen storage disease due to muscle glycogen phosphorylase deficiency (ORPHA:368, occasional)
- IFT140 (intraflagellar transport 140): short-rib thoracic dysplasia 9 with or without polydactyly (OMIM:266920, 1/1)
- PRPS1 (phosphoribosyl pyrophosphate synthetase 1): Severe phosphoribosylpyrophosphate synthetase superactivity (ORPHA:411543, occasional); Mild phosphoribosylpyrophosphate synthetase superactivity (ORPHA:411536, occasional)
- PRDX1 (peroxiredoxin 1): methylmalonic aciduria and homocystinuria type cblC (OMIM:277400, 1/3)
- TCN2 (transcobalamin 2): Transcobalamin II deficiency (ORPHA:859, very frequent)
- MT-CO1 (mitochondrially encoded cytochrome c oxidase I): Genetic recurrent myoglobinuria (ORPHA:99845, occasional)
- LDHA (lactate dehydrogenase A): Glycogen storage disease due to lactate dehydrogenase M-subunit deficiency (ORPHA:284426, occasional)
- FLT1 (fms related receptor tyrosine kinase 1): Preeclampsia (ORPHA:275555, very rare)
- LPIN1 (lipin 1): myoglobinuria, acute recurrent, autosomal recessive (OMIM:268200); Genetic recurrent myoglobinuria (ORPHA:99845, occasional)
- SLC2A9 (solute carrier family 2 member 9): Hereditary renal hypouricemia (ORPHA:94088, frequent)
- STAT2 (signal transducer and activator of transcription 2): pseudo-TORCH syndrome 3 (OMIM:618886, 1/2)
- CLCNKA (chloride voltage-gated channel Ka): Bartter syndrome type 4 (ORPHA:89938, occasional)
- SEC61A1 (SEC61 translocon subunit alpha 1): hyperuricemic nephropathy, familial juvenile type 4 (OMIM:617056, 1/6)
- OBSCN (obscurin, cytoskeletal calmodulin and titin-interacting RhoGEF): Genetic recurrent myoglobinuria (ORPHA:99845, occasional)
- CD46 (CD46 molecule): atypical hemolytic-uremic syndrome with MCP/CD46 anomaly (OMIM:612922, 2/2); HELLP syndrome (ORPHA:244242, very rare)
- PIGA (phosphatidylinositol glycan anchor biosynthesis class A): Paroxysmal nocturnal hemoglobinuria (ORPHA:447, occasional)
- CFI (complement factor I): atypical hemolytic-uremic syndrome with I factor anomaly (OMIM:612923); HELLP syndrome (ORPHA:244242, very rare)
- CLCNKB (chloride voltage-gated channel Kb): Bartter syndrome type 4 (ORPHA:89938, occasional)
- HPRT1 (hypoxanthine phosphoribosyltransferase 1): Hypoxanthine guanine phosphoribosyltransferase partial deficiency (ORPHA:79233, occasional)
- THBD (thrombomodulin): atypical hemolytic-uremic syndrome with thrombomodulin anomaly (OMIM:612926)
- C3 (complement C3): atypical hemolytic-uremic syndrome with C3 anomaly (OMIM:612925)
- MT-CO3 (mitochondrially encoded cytochrome c oxidase III): Genetic recurrent myoglobinuria (ORPHA:99845, occasional)
- PGAM2 (phosphoglycerate mutase 2): Glycogen storage disease due to phosphoglycerate mutase deficiency (ORPHA:97234, occasional)
- CFHR1 (complement factor H related 1): hemolytic uremic syndrome, atypical, susceptibility to, 1 (OMIM:235400)
- CACNA1S (calcium voltage-gated channel subunit alpha1 S): Malignant hyperthermia of anesthesia (ORPHA:423, occasional)
- CORIN (corin, serine peptidase): Preeclampsia (ORPHA:275555, very rare)

Identifier: HP:0001919
Synonyms: Acute kidney failure; Acute renal failure; AKI
Parent terms: is a Renal insufficiency
